TCEAL2
Homo sapiens, miEAA, NPInter mature

microRNAs (3):
- hsa-miR-105-3p
- hsa-miR-4293
- hsa-miR-3176
